C1orf35 (Homo sapiens): relations recorded in MSigDB transcription factor motif sets

C1orf35 has its expression controlled by ATF1; ATF2; ATF3; CREB1; E4F1; JUN.